response to endoplasmic reticulum stress (GO:0034976)
Rattus norvegicus, miEAA, GO Annotations mature

microRNAs (1):
rno-miR-200c-3p
